Gene list: Drug Hypersensitivity
Species: Homo sapiens
Database: Harmonizome dataset HuGE Navigator Gene-Phenotype Associations
Set type: phenotype
Association: gene-phenotype associations by automated GWAS curation
Measurement: genetic association by text-mining

Genes (99):
ABCB1, ABI3BP, ACE, ADH1B, ADH1C, ADORA1, ADORA2A, ADORA2B, ADORA3, AGT, ALDH1B1, ALDH2, ALOX12, ALOX15, ALOX5, ALOX5AP, BICC1, BRCA1, BRCA2, CEP68, COL24A1, COL26A1, CYB5A, CYB5R3, CYP1A2,
CYP1B1, CYP2A6, CYP2B6, CYP2C19, CYP2C8, CYP2C9, CYP3A4, CYSLTR1, DAO, EPHX1, ESR1, FAS, FASLG, FBXL7, FCER1A, FCER1G, GALNT3, GRIA1, GSTM1, GSTP1, GSTT1, HCP5, HDC, HLA-A, HLA-B,
HLA-C, HLA-DQA1, HLA-DQB1, HLA-DRA, HLA-DRB1, HLA-DRB5, HLF, HNMT, HRH1, HRH2, HRH4, HSPA1A, HSPA1L, IFIH1, IFNG, IFNGR1, IFNGR2, IL10, IL13, IL21R, IL4, IL4R, KIF3A, LACTB, LTA,
LTC4S, MICA, MPO, MS4A2, NAT2, NLRP3, NQO1, PTGDR, PTGER4, PTGS2, RAD51B, RGS7BP, RIMS1, SLC6A12, STAT6, TBX21, TBXA2R, TGFB1, TNF, TNFRSF1A, TNFRSF1B, TP53, TPMT, ZNF300
